Leukemia, Myeloid
Homo sapiens, Comparative Toxicogenomics Database

Identifier: MESH:D007951

Marker or mechanism genes (16):
- ATG2B (autophagy related 2B): PMID 26280900
- SMC1A (structural maintenance of chromosomes 1A): PMID 23955599
- SMC3 (structural maintenance of chromosomes 3): PMID 23955599
- HDAC2 (histone deacetylase 2): PMID 21535412
- SETBP1 (SET binding protein 1): PMID 23832012
- SMARCD2 (SWI/SNF related BAF chromatin remodeling complex subunit D2): PMID 28369036
- STAG2 (STAG2 cohesin complex component): PMID 23955599
- KMT2E (lysine methyltransferase 2E (inactive)): PMID 18854576
- VEGFA (vascular endothelial growth factor A): PMID 21535412
- GSKIP (GSK3B interacting protein): PMID 26280900
- RAD21 (RAD21 cohesin complex component): PMID 23955599
- KMT2A (lysine methyltransferase 2A): PMID 17463288, 8282816
- CDO1 (cysteine dioxygenase type 1): PMID 40369079
- AGO2 (argonaute RISC catalytic component 2): PMID 21535412
- MECOM (MDS1 and EVI1 complex locus): PMID 23770046
- NQO1 (NAD(P)H quinone dehydrogenase 1): PMID 11882782

Therapeutic target genes (3):
- PRDX2 (peroxiredoxin 2): PMID 16932348
- SPI1 (Spi-1 proto-oncogene): PMID 17361223
- TOP2B (DNA topoisomerase II beta): PMID 16932348
